ALDOA
Homo sapiens, miEAA, NPInter precursor

microRNAs (6):
- hsa-mir-1260b
- hsa-mir-1301
- hsa-mir-148a
- hsa-mir-148b
- hsa-mir-29c
- hsa-mir-6838
